Organism: Xenopus tropicalis
Source: Alliance of Genome Resources disease annotations
Evidence codes: IEA electronic annotation

Associated genes (12):
- acvrl1 (activin A receptor like type 1): implicated via orthology, IEA based on Acvrl1 (Mmu)
- eng (endoglin): implicated via orthology, IEA based on ENG (Hsa); IEA based on ENG (Hsa), Eng (Mmu)
- il6 (interleukin 6): implicated via orthology, IEA based on IL6 (Hsa)
- kdr (kinase insert domain receptor): marker via orthology, IEA based on KDR (Hsa)
- kdrl (kinase insert domain receptor like): marker via orthology, IEA based on FLT1 (Hsa)
- kras (KRAS proto-oncogene, GTPase): implicated via orthology, IEA based on KRAS (Hsa), Kras (Mmu)
- lemd3 (LEM domain containing 3): implicated via orthology, IEA based on lemd3 (Dre)
- notch4 (notch 4): implicated via orthology, IEA based on Notch4 (Mmu)
- sars1 (seryl-tRNA synthetase 1): implicated via orthology, IEA based on sars1 (Dre)
- smad9 (SMAD family member 9): implicated via orthology, IEA based on smad9 (Dre)
- vegfa (vascular endothelial growth factor A): marker via orthology, IEA based on VEGFA (Hsa)
- vegfb (vascular endothelial growth factor B): marker via orthology, IEA based on VEGFA (Hsa)

Disease: arteriovenous malformations of the brain
A central nervous system benign neoplasm that derives from endothelial cells and that is located in the brain.
Identifier: DOID:0060688
Synonyms: BAVM; Cerebral Arteriovenous Malformation; cerebral arteriovenous malformations; congenital intracranial arteriovenous malformations; intracranial arteriovenous malformation; intracranial arteriovenous malformations
Parent terms: is a central nervous system benign neoplasm; is a arteriovenous malformation; is a intracranial arterial disease; is a Central Nervous System Vascular Malformations
